Organism: Homo sapiens
Source: miEAA, NPInter mature

microRNAs (10):
hsa-miR-328-3p, hsa-miR-18b-5p, hsa-miR-491-3p, hsa-miR-340-5p, hsa-miR-655-3p, hsa-miR-339-5p, hsa-miR-324-3p, hsa-miR-4735-5p, hsa-miR-18a-3p, hsa-miR-378b

microRNA set: NONHSAG033084
